GO term: FANCM-MHF complex
Species: Rattus norvegicus
Database: Gene Ontology annotations
Description: A protein complex contains the proteins FANCM and MHF, or their orthologs, plays an essential role in DNA remodeling, protects replication forks, and is conserved in eukaryotes.
Identifier: GO:0071821
Parent terms: is a nuclear protein-containing complex
Aspect: cellular component
Evidence codes: IEA electronic annotation; ISO sequence orthology

Genes annotated directly (3):
- Faap24 (FA core complex associated protein 24): part of, IEA; ISO
- Cenpx (centromere protein X): part of, ISO
- Fancm (FA complementation group M): part of, IEA; ISO
